# Decreased Startle Reflex MP:0001489

Organism: Mus musculus
Source: Enrichr library MGI Mammalian Phenotype Level 4 2024
Set type: genes associated with a phenotype
Resource: http://www.informatics.jax.org/

Genes (196):
Abl2, Kcne1, Cbarp, Ankrd11, Clpp, Thra, Vgll3, Phf14, Cox7a2l, Pou4f3, Agtr2, Tmtc4, Ednra, Dyrk1b, Eif2s1, Sorbs2, Dvl1, Tmem145, Hacd3, Runx2, Cacna2d3, Myo6, Rab11fip3, Clcn1, Dst,
Rcor3, Sun1, Foxo3, Eps8l2, Ptprg, Cast, Eef1b2, Cacna1b, Sack1d, Tmco6, Chst2, Atp8a2, Trim67, Nt5c2, Apobec1, Gria4, Adra2a, Nav2, Grxcr1, Plekhf2, Dixdc1, C2cd2l, Pip5k1c, Mcidas, Plcb1,
Muc5b, Tlcd3b, Cyfip2, Tars3, Tyrobp, Fmr1, Htr1b, Gipc3, Prkd2, Nlgn3, Neurod2, Tmod2, Strbp, Prkn, Arrdc1, Rfxank, Tprn, Sox21, Gpr61, Bicd1, Sstr5, Foxp2, Il20, Zfyve27, Usp53,
Lmod3, Rtn4, Acsl6, Pex5l, Csmd1, Kif13a, Cuedc1, Fam185a, Elmod1, Adgrv1, Fgf3, Aak1, Nr2f1, Msi2, Myo7a, Prrt2, Gria1, Bmp6, Fbxo30, Drd2, Nlgn2, Sox14, Naxe, Zfp280d, Tmem51,
Phf6, Coro1c, Rnf103, Mtmr2, Apoe, Cldn12, Sytl4, Aebp2, Tcf4, Klk5, Zdhhc5, Zdhhc9, Mpdz, Mir34a, CKMT1A, Mfng, Cep170b, Cmya5, Marveld2, Cacna2d1, Slc17a8, Dnmbp, Mag, Palm3, Proser2,
Adra1d, Ucn, Rps6ka1, Comt, Idua, Chd7, Drd3, Gria3, Ankrd24, Otogl, Aqp9, Atp2b2, Stub1, Bbs2, Nedd4l, Fzd4, Vdr, Mettl23, Relch, Slitrk6, Eftud2, Kalrn, Ywhaz, Ddx6, Fgf20,
Plag1, Tph2, Osbpl8, Cxcl5, Hipk3, Atp8b1, Clic5, Myo1d, Shank1, Asic1, Ppp2r5c, Nin, Cib2, Gde1, Dnajc5, Fbxo2, Pla2g7, Letmd1, Hmgn1, Arid1b, Slc9a4, Fam81a, Mbp, Disc1, Scn8a,
Ctsa, Otof, Dlg4, Ntsr2, Barhl1, Gsk3a, Upf3b, Cacng2, Chd8, Baiap2l2, Krtcap2, Cdh23, Gramd1c, Rbm22, Ypel3, Fbxo11, Aspa, Ntsr1, Shank3, Mecp2, Ndufs4
